# MITF (melanocyte inducing transcription factor) (part 3 of 4)

Organism: Homo sapiens
Source: UniBind robust binding sites
Method: ChIP-seq peaks with a well-placed motif match, within 1000 bases of a transcription start site; from most of the collection's experiments

Genes with a site, most supported first, continued:
ENSG00000267416 BCAS3 TBX4 BRIP1 TANC2 AC005972.3 CYB561 KCNH6 TACO1 MAP3K3 LIMD2 ENSG00000279369 CCDC47 DDX42 SMARCD2 TCAM1P ENSG00000285947 ERN1 ENSG00000289957 TEX2 POLG2 DDX5 CEP95 LRRC37A3 RGS9
ENSG00000265883 PRKCA RNA5SP445 RNU6-928P NOL11 C17orf58 KPNA2 SLC16A6 ARSG WIPI1 PRKAR1A ABCA9 ABCA5 ENSG00000228639 LINC01152 LINC02097 ENSG00000288605 ENSG00000227036 LINC02003 SLC39A11 CPSF4L SDK2-AS1 AC032019.1 TTYH2 MGC16275
AC100786.2 GPRC5C RAB37 NAT9 SLC38A12 USH1G OTOP2 ATP5PD KCTD2 ENSG00000270993 SLC16A5 NT5C ENSG00000279035 SUMO2 NUP85 MRPS7 GGA3 SLC25A19 GRB2 MIR3678 CASKIN2 TSEN54 SMIM5 GALK1 H3-3B
UNK MIR4738 UNC13D MRPL38 FBF1 SRP68 EXOC7 RNF157 PRPSAP1 SPHK1 RPL7P49 AANAT UBE2O CYGB PRCD SNORD1A MXRA7 AC005837.4 JMJD6 METTL23 MFSD11 SRSF2 MGAT5B SEC14L1 SNHG20
SCARNA16 MIR6516 SEPTIN9 LOC112268198 TNRC6C TMC6 TMC8 TK1 AFMID ENSG00000267676 ENSG00000267737 PGS1 CYTH1 TIMP2 RBFOX3 CBX8 AC100791.1 TBC1D16 EIF4A3 ENSG00000279259 SLC26A11 SGSH ENSG00000280248 AC120024.1 RPTOR
ENSG00000289764 AC127496.5 AC127496.2 BAIAP2 CEP131 ENSG00000185168 RENO1 ENSG00000263154 BAHCC1 CCDC137 OXLD1 AC139530.1 ENSG00000262660 MRPL12 P4HB ANAPC11 ALYREF PYCR1 LRRC45 CENPX RAC3 DCXR DCXR-DT GPS1 RFNG
FASN AC132872.1 LINC01970 SECTM1 CYBC1 AC132938.6 FOXK2 ENSG00000262147 FN3KRP ENSG00000263063 TBCD USP14 THOC1 ENSG00000263884 TYMS ENSG00000176912 AP001178.1 ENOSF1 YES1 AP000894.4 NDC80 METTL4 SMCHD1 CBX3P2 LPIN2
MYL12B MYL12-AS1 TGIF1 AP002478.2 ZBTB14 ENSG00000265316 EPB41L3 ENSG00000266441 LINC00668 LAMA1 PTPRM ENSG00000266149 RN7SL50P RALBP1 RAB31 VAPA RNA5SP450 AP005271.1 AP006219.1 LINC01928 MIR7153 MPPE1 AP001269.4 IMPA2 ENSG00000280302
ENSG00000289550 AP005264.1 AFG3L2 PRELID3A PSMG2 SPIRE1 PTPN2 ENSG00000267570 SEH1L CEP192 ENSG00000266969 LDLRAD4 MIR4526 ANKRD30B LINC01443 GREB1L ESCO1 SNRPD1 AC106037.3 ABHD3 AC027449.1 RBBP8 AC090912.1 MIR4741 CABLES1
AC011731.1 SLC35D4 RIOK3 NPC1 TTC39C TTC39C-AS1 AC023983.2 IMPACT AC007922.3 SS18 KCTD1 AC090206.1 AC012588.1 PCAT18 AQP4 CDH2 RNU6-857P B4GALT6 AC017100.1 RNF125 ENSG00000263917 RNF138 ENSG00000265008 GAREM1 LOC112268208
ASXL3 ENSG00000267642 DTNA ZNF397 AC011815.2 ZNF271P AC116447.1 ZNF24 INO80C ENSG00000267140 ENSG00000289891 GALNT1 RPRD1A TPGS2 KIAA1328 CELF4 MIR924HG SETBP1 ENSG00000267101 SIGLEC15 ATP5F1A AC018931.1 LOXHD1 PIAS2 KATNAL2
ENSG00000279366 SMAD2 ZBTB7C RNA5SP456 CTIF ENSG00000267764 C18orf32 AC100778.3 MIR1539 CFAP53 MBD1 CXXC1 AC012433.2 ELAC1 ENSG00000267699 MEX3C LINC01919 POLI ENSG00000277324 C18orf54 STARD6 TCF4 LOC105372126 NARS1 AC027097.2
NEDD4L LOC105372143 AC105105.4 MALT1 MALT1-AS1 SEC11C LMAN1 PLEKHB2P1 PHLPP1 KDSR KDSR-DT VPS4B AC090358.1 TMX3 LOC100421257 CYB5A CNDP2 CNDP1 AC015819.2 LOC107985177 ENSG00000287295 ENSG00000280205 ZNF516-AS1 ENSG00000266256 ZNF236
ZNF236-DT ENSG00000266844 MBP AC018529.1 AC091027.2 ENSG00000279397 CTDP1 CTDP1-DT AC068473.5 TXNL4A RBFA AC090360.1 AC139100.1 TPGS1 ENSG00000266933 BSG ENSG00000267751 FGF22 FSTL3 AZU1 MED16 RNU6-9 TMEM259 ARHGAP45 GPX4
ENSG00000290166 CIRBP NDUFS7 C19orf25 PLK5 AC027307.1 RN7SL477P TCF3 REXO1 KLF16 ABHD17A CSNK1G2 BTBD2 AP3D1 PLEKHJ1 SF3A2 MIR6789 OAZ1 ENSG00000273734 SPPL2B LSM7 LMNB2 GADD45B AC006538.1 SGTA
ZNF57 ZNF77 TLE6 KF456478.1 DOHH MFSD12 AC005786.2 CACTIN PIP5K1C ATCAY NMRK2 ENSG00000289254 ZBTB7A MAP2K2 YJU2 ENSG00000280247 MPND UBXN6 AC011498.1 HDGFL2 TIPE1 MYDGF FEM1A AC005523.1 ENSG00000290068
PLIN3 PTPRS SAFB2 SAFB NDUFA11 VMAC ENSG00000267314 ENSG00000267740 MLLT1 ACER1 ALKBH7 KHSRP TNFSF9 CD70 ZNF557 MBD3L3 PEX11G ENSG00000267952 ENSG00000269711 CLEC4M MAP2K7 AC010336.1 SNAPC2 TIMM44 AC010336.8
CERS4 KANK3 ENSG00000267986 ZNF558 MBD3L1 AC008734.2 ZNF317 ZNF559 ZNF559-ZNF177 ZNF266 ENSG00000287275 ENSG00000196605 ENSG00000266950 FBXL12 UBL5 PIN1 PIN1-DT C3P1 SHFL ANGPTL6 PPAN PPAN-P2RY11 EIF3G DNMT1 MIR4322
S1PR2 ICAM1 ENSG00000266978 ICAM4 ICAM5 ICAM4-AS1 ICAM3 TYK2 PDE4A KEAP1 ATG4D DNM2 MIR638 TMED1 C19orf38 CARM1 LDLR AC011472.4 SWSAP1 AC024575.1 EPOR ECSIT ZNF627 ENSG00000289985 ENSG00000220949
ZNF441 ZNF440 ZNF439 ZNF69 ZNF433 ZNF433-AS1 ENSG00000257355 ZNF878 ZNF844 ENSG00000214189 ENSG00000290812 ZNF20 LOC100289333 ZNF44 ZNF442 ZNF799 ENSG00000268744 ZNF443 ENSG00000268870 ENSG00000196826 ZNF564 FBXW9 HOOK2 RNASEH2A DNASE2
AC020934.2 GCDH SYCE2 MIR5695 FARSA NFIX AC007787.1 TRMT1 STX10 IER2 C19orf53 AC008686.1 ENSG00000267519 BRME1 CC2D1A DCAF15 RFX1 AC022098.4 IL27RA AC022098.2 PALM3 MISP3 AC011509.1 ADGRE5 DDX39A
TECR DNAJB1 MIR639 ADGRE3 ZNF333 ENSG00000268564 AKAP8 AC005785.1 WIZ ENSG00000267609 RAB8A KLF2 EPS15L1 C19orf44 CALR3 CHERP AC008764.6 MED26 ENSG00000141979 TMEM38A SMIM7 ENSG00000268790 NWD1 AC008737.3 MYO9B
HAUS8 USE1 OCEL1 USHBP1 ANKLE1 MRPL34 ANO8 GTPBP3 PGLS PGLS-DT COLGALT1 RPL18A CCDC124 ARRDC2 ENSG00000273654 LSM4 ISYNA1 ELL KXD1 CRTC1 GDF1 CERS1 HOMER3 ENSG00000269019 SUGP2
ARMC6 ENSG00000288837 ENSG00000064489 RFXANK ENSG00000213999 BORCS8 NR2C2AP GATAD2A ENSG00000266904 ZNF56P ZNF506 ENSG00000267581 ZNF253 ZNF93 ENSG00000268070 ZNF90 ENSG00000267383 LOC105372316 ZNF708 ZNF738 ZNF429 ZNF43 ZNF91 LINC00662 LINC02987
AC008991.1 AC011524.1 RNA5SP470 ENSG00000267014 UQCRFS1 UQCRFS1-DT C19orf12 ENSG00000289030 URI1 ENSG00000267692 ENSG00000266910 ENSG00000288072 AC074139.1 DPY19L3 DPY19L3-DT PDCD5 ENSG00000290058 ENSG00000267245 CEP89 FAAP24 RHPN2 GPATCH1 AC008738.1 ENSG00000289378 ENSG00000267714
CEBPA CEBPA-DT PEPD KCTD15 UBA2 LOC124904695 WTIP ZNF302 SCGB2B2 ENSG00000279329 HPN FXYD3 FXYD5 TMEM147 TMEM147-AS1 AD000090.1 ENSG00000226510 LIN37 PROSER3 TEX14BP ENSG00000280194 SDHAF1 SYNE4 TBCB POLR2I
ENSG00000279504 COX7A1 ZNF146 ZNF565 ZNF566 ZNF566-AS1 AC092295.1 ZNF260 ZNF382 ZNF850 ZNF850-DT ZNF790-AS1 ZNF790 ZNF829 ZNF568 ZNF420 AC010632.1 ZNF875 AC022148.1 ZNF540 ZNF571 ZFP30 AC093227.1 PPP1R14A YIF1B
CATSPERG PSMD8 GGN SPRED3 TSLIG3C ENSG00000267375 CAPN12 ECH1 HNRNPL AC011455.1 SARS2 MRPS12 ENSG00000269547 AC010605.1 GMFG SAMD4B AC011445.2 ENSG00000288919 PLEKHG2 SUPT5H DLL3 EID2 FBL PSMC4 ZNF546
AKT2 PRX SERTAD1 AC010271.2 BLVRB SPTBN4 SHKBP1 LTBP4 NUMBL EGLN2 AXL HNRNPUL1 CCDC97 LOC105372401 TGFB1 TMEM91 EXOSC5 BCKDHA DMAC2 CEACAM5 ENSG00000267881 CEACAM6 ATP1A3 ENSG00000285505 ZNF574
ENSG00000289115 DEDD2 GSK3A ENSG00000279539 PAFAH1B3 PRR19 ENSG00000213904 CEACAM1 IRGQ ZNF576 SRRM5 ENSG00000290609 SMG9 LYPD5 ZNF45 ZNF221 ZNF155 ZNF284 ZNF225-AS1 ZNF225 ZNF227 ZNF233 ZNF180 PVR ZNF296
NKPD1 CKM ERCC2 PPP1R13L POLR1G ERCC1 FOSB OPA3 QPCTL SNRPD2 ENSG00000279407 SIX5 ENSG00000267395 DMWD SYMPK IGFL4 HIF3A PPP5D1P CALM3 AC093503.2 ENSG00000279161 DACT3 DACT3-AS1 SLC1A5 AC008622.2
HNRNPMP2 ENSG00000269014 AP2S1 ARHGAP35 TMEM160 ZC3H4 MIR3190 MIR3191 LOC124904731 CCDC9 AC008532.1 INAFM1 DHX34 ENSG00000288827 LIG1 ZSWIM9 AC011466.1 CARD8 ZNF114 ENSG00000268186 ODAD1 EMP3 GRWD1 CYTH2 LOC105372430
LMTK3 SPHK2 RPL18 RNU6-317P PLEKHA4 KCNA7 SNRNP70 PPFIA3 C19orf73 AC011450.1 PIH1D1 ALDH16A1 RPS11 FCGRT RCN3 RRAS BCL2L12 IRF3 PRMT1 AP2A1 MED25 IL4I1 ATF5 NUP62 ZNF473
ZNF473CR ZNF473-AS1 KCNC3 NR1H2 POLD1 JOSD2 SHANK1 CLEC11A GPR32 CTU1 ENSG00000267905 ENSG00000269403 CLDND2 ENSG00000254760 ZNF577 ZNF649-AS1 ZNF649 ZNF613 ZNF614 ZNF841 ZNF616 PPP2R1A ZNF766 ZNF610 ZNF880
ZNF528 ZNF528-AS1 ZNF808 LOC137778871 ZNF83 ZNF320 ZNF415 ZNF665 ENSG00000291131 ZNF845 ZNF525 ZNF761 TPM3P9 ZNF813 MYADM ENSG00000228323 PRKCG LENG8 LENG8-AS1 PPP1R12C ENSG00000267110 DNAAF3 LOC124904795 AC010327.5 AC010327.7
PPP6R1 COX6B2 UBE2S ZNF628 ENSG00000269859 NAT14 SSC5D ZNF865 ZNF580 CCDC106 U2AF2 AC008735.1 ZNF787 ZNF444 ZSCAN5A ZSCAN5A-AS1 AC006116.9 ZNF542P ZNF582 ZNF582-DT ZNF583 ZNF667-AS1 ZNF667 ZNF471 ZNF470
ZNF470-DT ZIM2-AS1 ZNF805 ZNF460 ZNF460-AS1 ZNF543 ZNF304 AC005261.2 ZNF772 ENSG00000268163 ENSG00000268266 ZNF549 ZNF530 ZNF134 TPRG1LP1 ZNF551 ENSG00000269026 ZNF154 ZNF671 ZNF587B ZNF417 ENSG00000269476 ZNF256 LOC124904784 ZNF274
ERVK3-1 A1BG-AS1 ZNF497 ENSG00000268230 ENSG00000269054 ENSG00000252211 ZNF837 LINC02560 ZNF584 ENSG00000232098 ZNF132 ENSG00000269473 ZNF324B ZNF446 AC012313.7 RNU6-1337P SLC27A5 MZF1 RPL23AP79 SH3YL1 ACP1 ENSG00000233684 AC105393.1 TMEM18 TMEM18-DT
AC113607.1 AC144450.1 AC093390.2 ENSG00000290112 EIPR1 AC108488.1 RNASEH1 RNASEH1-DT ENSG00000286905 ENSG00000289136 RNU6-649P AC010729.2 ENSG00000236172 MIR7515 AC097517.1 RSAD2 ENSG00000236790 ID2-AS1 ID2 KIDINS220 AC093904.1 ITGB1BP1 CPSF3 IAH1 ADAM17
ENSG00000271855 LOC105373418 TAF1B GRHL1 LOC105373422 KLF11 AC104794.2 RRM2 HPCAL1 ODC1 SNORA80B ENSG00000257135 NOL10 RN7SL832P KCNF1 NTSR2 LPIN1 MIR548S TRIB2 AC009486.2 MIR3125 AC011897.1 NBAS DDX1 GACAT3
AC008164.1 SMC6 GEN1 MSGN1 RDH14 ENSG00000235911 LINC00954 TTC32 ENSG00000271991 WDR35 WDR35-DT LAPTM4A ENSG00000223734 LDAH ENSG00000228999 LINC01884 AC012506.2 ENSG00000224361 ATAD2B UBXN2A MFSD2B TP53I3 ITSN2 NCOA1 RNU6-936P
DNAJC27 DNAJC27-AS1 DTNB ASXL2 RAB10 HADHA HADHB CIMIP2C CENPA AGBL5 AGBL5-AS1 OST4 EMILIN1 KHK CGREF1 SLC5A6 ATRAID CAD UCN GTF3C2 GTF3C2-AS2 EIF2B4 SNX17 ZNF513 PPM1G
NRBP1 KRTCAP3 IFT172 SUPT7L SLC4A1AP LINC01460 MRPL33 BABAM2 RBKS PPP1CB LOC100505774 SPDYA AC097724.1 TRMT61B WDR43 CLIP4 YPEL5 LBH ENSG00000235997 GALNT14 ENSG00000270422 MEMO1 DPY30 ENSG00000288937 LTBP1
RASGRP3 ENSG00000119812 ENSG00000228262 MYADML AC012593.1 AC007378.1 FEZ2 STRN HEATR5B GPATCH11 EIF2AK2 SULT6B1 CEBPZOS NDUFAF7 CEBPZ PRKD3 PRKD3-DT QPCT ENSG00000285925 LINC03063 CDC42EP3 RMDN2 CYP1B1 CYP1B1-AS1 RNU6-951P
ATL2 RPLP0P6 LINC02613 ENSG00000235586 SRSF7 GEMIN6 ENSG00000229692 THUMPD2 EML4 EML4-AS1 MTA3 KCNG3 ENSG00000232202 LINC01819 ZFP36L2 LINC01126 THADA PLEKHH2 DYNC2LI1 LRPPRC ENSG00000288707 PPM1B ENSG00000273106 ENSG00000285542 ENSG00000278957
AC093833.1 AC009236.2 RHOQ ATP6V1E2 TTC7A CALM2 ENSG00000273269 EPCAM ENSG00000234690 MSH2 MSH6 FBXO11 FOXN2 LOC105374593 PPP1R21 ENSG00000272663 STON1-GTF2A1L STON1 FSHR LOC101927089 FTH1P6 LOC105369165 PSME4 ACYP2 ENSG00000289065
SPTBN1 EML6 RPS27A CLHC1 MTIF2 PPP4R3B-DT PPP4R3B CCDC85A PPIAP63 VRK2 AC068193.1 ENSG00000233891 AC007100.1 BCL11A AHSA2P USP34 USP34-DT LOC107985767 ENSG00000289855 ENSG00000289247 B3GNT2 EHBP1 EHBP1-AS1 MDH1 WDPCP
VPS54 PELI1 LGALSL ENSG00000223935 AFTPH ENSG00000260101 MIR4434 ENSG00000226756 SERTAD2 CEP68 LINC02245 ACTR2 ENSG00000273763 VTRNA2-2P LINC01812 PNO1 DNAAF10 CNRIP1 APLF FBXO48 ANTXR1 GFPT1 NFU1 AAK1 ANXA4
GMCL1 MXD1 PCBP1 PCBP1-AS1 C2orf42 TIA1 SNRPG TIMCC AC022201.2 VAX2 ATP6V1B1-AS1 ZNF638 DYSF CYP26B1 EXOC6B SPR SFXN5 RAB11FIP5 AC010913.1 SMYD5 FBXO41 ALMS1 ENSG00000285068 DUSP11 DGUOK
ENSG00000257800 BOLA3 BOLA3-DT MTHFD2 AC073263.2 DCTN1 WDR54 ENSG00000159239 C2orf81 RTKN MOGS AC005041.5 TTC31 CCDC142 LBX2 LBX2-AS1 AUP1 HTRA2 DOK1 ENSG00000108442 LOC102724482 LINC01291 GCFC2 AC005034.6 CTNNA2
LRRTM1 LINC01815 SUCLG1 ENSG00000289076 ENSG00000186854 TCF7L1 RETSAT ELMOD3 SH2D6 PARTICL MAT2A TMEM150A USP39 GNLY ENSG00000229498 POLR1A PTCD3 LOC124900517 KDM3A CHMP3 RNF103 CD8A THNSL2 EIF2AK3-DT ANKRD36BP2
IGKC ZNF892 ENSG00000289370 FAHD2A LINC03052 ENSG00000291126 DUSP2 STARD7 ENSG00000204685 TMEM127 CIAO1 SNRNP200 AC021188.1 ARID5A KANSL3 LMAN2L CNNM4 CNNM3 ENSG00000289135 ANKRD23 ANKRD39 TMEM131 INPP4A UNC50 COA5
LYG2 TXNDC9 EIF5B AC018690.1 PDCL3 NPAS2 ENSG00000289077 TBC1D8 TBC1D8-AS1 CNOT11 RNF149 MIR5696 CREG2 MAP4K4 IL36R SLC67A2 TMEM182 ENSG00000230690 LINC01159 FHL2 LINC02946 UXS1 ENSG00000230353 AC096669.1 SULT1C3
LIMS1 GCC2-AS1 RANBP2 MIR4266 SEPTIN10 SOWAHC ENSG00000230603 MTLN BUB1 LOC105373554 BCL2L11 ANAPC1 TMEM87B AC093675.1 ZC3H8 ZC3H6 TTL POLR1B CHCHD5 CKAP2L LOC124907871 IL37 LINC01191 DPP10 DPP10-AS1
DDX18 CCDC93 ENSG00000279227 STEAP3 DBI C2orf76 TMEM177 PTPN4 EPB41L5 RALB AC079988.1 RNU4ATAC ENSG00000265451 CLASP1 NIFK-AS1 NIFK TSN ENSG00000286481 ENSG00000270815 AC012508.1 AC012508.2 LOC105373604 ERCC3 AC068282.1 MAP3K2
MAP3K2-DT AC068282.2 MIR4783 LIMS2 GPR17 WDR33 AMMECR1L SAP130 UGGT1 ENSG00000289982 AC012451.1 SMPD4 MZT2B MED15P5 VMA22 IMP4 PTPN18 PLEKHB2 ENSG00000223631 LINC03124 LYPD1 NCKAP5-AS2 MGAT5 R3HDM1 ZRANB3
UBXN4 LCT-AS1 MCM6 DARS1 DARS1-AS1 LRP1B RRN3P4 AC013437.1 QTMAN ZEB2 ENSG00000273537 ENSG00000277444 TEX41 EPC2 KIF5C LYPD6B RBM43 ARL5A CACNB4 ENSG00000283228 FMNL2 ARL6IP6 PRPF40A KCNJ3 AC061961.1
NR4A2 GPD2 AC096589.1 ACVR1 PKP4 CCDC148 AC005042.2 DAPL1 BAZ2B-AS1 MARCHF7 AC009961.1 RBMS1 MIR4785 PSMD14 PSMD14-DT DPP4 ENSG00000230918 IFIH1 GCA FIGN GRB14 SNORA70F ENSG00000224331 COBLL1 AC019197.1
SLC38A11 SCN2A CSRNP3 TTC21B ENSG00000254552 B3GALT1 AC073050.1 CERS6 NOSTRIN CERS6-AS1 BBS5 ENSG00000251569 FASTKD1 PHOSPHO2 CFAP210 ENSG00000213160 SSB METTL5 ERICH2 ENSG00000234350 GAD1 AC007405.2 DCAF17 METTL8 CYBRD1
SLC25A12 DLX2 DLX2-DT ENSG00000232555 ITGA6 AC078883.2 PDK1 ENSG00000225205 MAP3K20 SP3 ENSG00000289296 AC016737.2 OLA1 GPR155 ENSG00000226853 RNU6-763P ATF2 MIR933 AC096649.1 HOXD11 HOXD10 HOXD9 HOXD8 ENSG00000226363 LINC01116
LINC01117 NFE2L2 AC079305.1 IFT70A PDE11A RBM45 OSBPL6 FKBP7 PLEKHA3 ENSG00000287149 SESTD1 RPL27AP3 UBE2E3 ENSG00000236153 ITGA4 CERKL NEUROD1 ENSG00000234595 ITPRID2 ENSG00000260742 DNAJC10 FRZB ZNF804A LOC105373780 FSIP2
ENSG00000226747 FAM171B GULP1 ENSG00000276828 PMS1 ORMDL1 INPP1 MFSD6 AC005540.1 STAT1 MYO1B MYO1B-AS1 NABP1 ENSG00000288900 SLC39A10 LOC100420572 DNAH7 CCDC150 ENSG00000282836 LOC124900529 PGAP1 ANKRD44 COQ10B HSPE1 HSPD1
HSPE1-MOB4 MOB4 MARS2 PLCL1 FTCDNL1 C2orf69 LOC101927687 SPATS2L SGO2 BZW1 BZW1-AS1 CLK1 NIF3L1 PPIL3 CFLAR FLACC1 FZD7 AC069148.1 ENSG00000289026 SUMO1 NOP58 ENSG00000226261 AC064836.2 BMPR2 AC064836.3
FAM117B ICA1L CARF WDR12 NBEAL1 PARD3B NRP2 NDUFS1 EEF1B2 ENSG00000277502 CMKLR2 FASTKD2 MDH1B AC008269.1 KLF7 MIR7845 ENSG00000223725 METTL21A FZD5 PTH2R ENSG00000229670 MEAF6P1 MAP2 ACADL LANCL1
CPS1 MREG MARCHF4 LOC107985984 ENSG00000233143 DIRC3 TNS1-AS1 TNS1 TMBIM1 PNKD CATIP-AS1 ENSG00000288819 CYP27A1 WNT10A ENSG00000236445 CRYBA2 CFAP65 NHEJ1 ENSG00000290093 ZFAND2B ANKZF1 ATG9A GLB1L TUBA4A TUBA4B
DNAJB2 MIR153-1 PTPRN DNPEP DNPEP-AS1 DES SPEG GMPPA AC053503.5 ASIC4 STK11IP RPL23P4 AC093843.1 EPHA4 ENSG00000234446 RNF228 CT75 FARSB ACSL3 ENSG00000235610 WDFY1 ENSG00000286239 SERPINE2 FAM124B CUL3
MIR4439 AC062015.1 IRS1 AC010735.2 RHBDD1 ENSG00000290086 PID1 LOC124906135 DNER TRIP12 FBXO36 ENSG00000279964 SP100 CAB39 ENSG00000230385 ENSG00000235013 GPR55 PSMD1 ARMC9 ENSG00000237039 AC017104.1 SNORA75 SNORD20 NUCLEOLIN NMUR1
PTMA ENSG00000289018 MIR1244-1 COPS7B NPPC DIS3L2 ECEL1 EIF4E2 TIGD1 MIR5001 ENSG00000289129 UGT1A1 HJURP MSL3P1 LOC124907998 RAB17 RAB17-DT AC012076.1 UBE2F UBE2F-SCLY SCLY HES6 PER2 ENSG00000283635 IFT54
ENSG00000274346 MIR4441 AC093802.2 ENSG00000220256 NDUFA10 ANKMY1 DUSP28 HDLBP SEPTIN2 STK25 ENSG00000289555 DTYMK ING5 C20orf96 ZCCHC3 TBC1D20 CSNK2A1 SRXN1 SDCBP2 SDCBP2-AS1 FKBP1A ENSG00000274322 MIR6869 NSFL1C CKAP2LP1
LOC100289473 PDYN-AS1 STK35 ENSG00000226644 ENSG00000286022 AL121899.4 TGM3 NOP56 MIR1292 IDH3B ENSG00000228293 EBF4 PTPRA MRPS26 ITPA ENSG00000289494 SLC4A11 ATRN CDC25B ENSG00000274949 AP5S1 PANK2 ENSG00000229539 PRNP RASSF2
PCNA LINC00654 GPCPD1 SHLD1 TRMT6 MCM8 ENSG00000286235 FERMT1 TMX4 ENSG00000229766 ENSG00000182621 AL354824.1 SNAP25 SNAP25-AS1 AL023913.1 MKKS AL050403.2 AL109837.3 ENSG00000271298 BTBD3 ISM1 TASP1 ESF1 NDUFAF5 KIF16B
DSTN RNU2-56P ZNF133 SEC23B NAA20 CFAP61 CRNKL1 ENSG00000280229 RALGAPA2 RPS15AP1 ENSG00000278410 LINC01427 LOC124904963 LINC00656 NXT1 ENSG00000234832 AL109954.2 ENSG00000290390 APMAP AL035661.2 ACSS1 LOC284798 ENTPD6 ENSG00000279322 PYGB
AL121772.2 ABHD12 GINS1 NANP ZNF337-AS1 FRG1CP ENSG00000291100 HM13 BCL2L1 TPX2 ENSG00000289492 TTLL9 DUSP15 POFUT1 PLAGL2 ASXL1 NOL4L ENSG00000286311 DNMT3B MAPRE1 BPIFB4 BPIFB1 SNTA1 ACTL10 E2F1
PXMP4 RALY RALY-AS1 EIF2S2 XPOTP1 AHCY ITCH ENSG00000289720 ENSG00000181741 AL109923.1 MAP1LC3A PIGU ACSS2 MYH7B GSS AL356652.1 ENSG00000235214 EIF6 UQCC1 GDF5 CEP250 MIR1289-1 ENSG00000290934 ERGIC3 SPAG4
CPNE1 RBM12 ROMO1 NFS1 RBM39 ENSG00000289872 LOC124904972 SCAND1 AL035420.3 ENSG00000232406 DLGAP4 TGIF2 TGIF2-RAB5IF RAB5IF NDRG3 MTCL2 RBL1 AL136172.1 SRC BLCAP TTI1 RPRD1B ENSG00000285144 LOC149684 ENSG00000235408
SNHG17 SNORA71D SNHG11 ARHGAP40 ACTR5 ENSG00000199691 AL035251.1 ENSG00000224357 ENSG00000229976 TOP1 PLCG1 PLCG1-AS1 SRSF6 ENSG00000288000 SGK2 MYBL2 OSER1 OSER1-DT FITM2 MIR3646 SERINC3 PKIG ENSG00000283440 CCN5 LINC01260
TOMM34 ENSG00000283142 LOC101929863 SDC4 SYS1 SYS1-DBNDD2 DBNDD2 PIGT AL031663.3 WFDC10A UBE2C TNNC2 SNX21 AL008726.1 PLTP NCOA5 AL031687.1 SLC35H1 LOC124904917 ELMO2 MKRN7P ZNF334 AL133520.1 EYA2-AS1 ENSG00000239783
ENSG00000224565 NCOA3 AL049541.1 PREX1 CSE1L CSE1L-DT DDX27 KCNB1 B4GALT5 SLC9A8 SPATA2 RNF114 UBE2V1 PEDS1-UBE2V1 PEDS1 AL161937.1 LINC01275 CEBPB CEBPB-AS1 PTPN1 RIPOR3 RIPOR3-AS1 BCAS4 DPM1 MOCS3
KCNG1 NFATC2 SALL4 RNU6-347P ZFP64 TSHZ2 AL391097.1 ENSG00000231703 ENSG00000287886 PFDN4 AL139824.1 MIMS2 RAE1 RBM38 AL035541.1 LINC01742 ANKRD60 ENSG00000291067 RAB22A VAPB ENSG00000215440 MIR298 GNAS ATP5F1E ENSG00000289837
PRELID3B AL035250.2 PHACTR3 PHACTR3-AS1 PPP1R3D FAM217B ENSG00000228340 AL139348.1 AL365229.1 LSM14B ENSG00000289236 ENSG00000130703 ADRM1 AL354836.1 RPS21 RPS21-DT GATA5 AL357033.3 SLCO4A1-AS1 ENSG00000225978 HAR1B ENSG00000274915 PPDPF PTK6 GMEB2
MHENCR TPD52L2 ENSG00000268858 ENSG00000290226 RNU1-134P PRPF6 OPRL1 RGS19 ENSG00000275945 HSPA13 ENSG00000279390 NRIP1 USP25 MIR99AHG CXADR NCAM2 AP001255.1 AP000146.1 MIR155HG MRPL39 ATP5PF GABPA AP001596.1 ADAMTS1 HEMK2
LTN1 USP16 AF129075.2 CCT8 ENSG00000156273 GRIK1 TIAM1 SOD1 ENSG00000234509 SCAF4 MIS18A URB1 ENSG00000256073 ENSG00000238220 PAXBP1-AS1 OLIG1 AP000282.1 IFNAR2 IFNAR2-IL10RB GART SON DONSON SLC5A3 MRPS6 ENSG00000272657
KCNE1 RCAN1 ENSG00000288711 RUNX1-AS1 ENSG00000159216 MIR802 SETD4 ENSG00000236677 CBR1 ENSG00000289001 CBR3-AS1 MORC3 AP000692.2 CLDN14-AS1 ENSG00000289221 ENSG00000233818 HLCS HLCS-AS1 RNU6-696P TTC3 PIGP ENSG00000289927 ETS2 PSMG1 B3GALT5-AS1
MX1 ENSG00000228318 RIPK4 ENSG00000289513 PRDM15 ZNF295-AS1 ZBTB21 TFF3 TFF2 WDR4 NDUFV3 PKNOX1 AP001046.1 LINC01679 MIR6070 HSF2BP RRP1B AP001053.1 ENSG00000289546 AGPAT3 ENSG00000288593 AP001062.1 CFAP410 AP001062.2 LRRC3
LRRC3-DT ENSG00000182912 KRTAP12-2 KRTAP12-1 UBE2G2 ENSG00000236519 SUMO3 ITGB2 BX322557.1 COL18A1-AS2 COL18A1 ENSG00000288885 LOC101928796 COL6A1 LSS MCM3AP-AS1 AP001469.3 MCM3AP YBEY PCNT DIP2A ENSG00000289421 PRMT2 ENSG00000226160 XKR3
ENSG00000253691 GAB4 ADA2 CECR2 SLC25A18 BCL2L13 ATP6V1E1 BID TUBA8 USP18 ENSG00000231086 GSC2 CLTCL1 ENSG00000287146 UFD1-AS1 C22orf39 UFD1 CDC45 ENSG00000230485 GNB1L RTL10 ENSG00000289960 TXNRD2 MIR3618 MIR1306
TRMT2A RANBP1 LINC00896 PRODHLP DGCR6L AC007663.3 ZNF74 SCARF2 KLHL22 AC007731.3 LINC01637 LZTR1 AC002470.1 THAP7 THAP7-AS1 P2RX6 ENSG00000284130 SLC7A4 ENSG00000291240 UBE2L3 YDJC SDF2L1 AP000553.3 ENSG00000284630 PPIL2
AP000553.9 PPM1F ENSG00000224086 IGLVI-70 ENSG00000228161 IGLVV-66 ENSG00000253823 ENSG00000233720 ENSG00000224465 ENSG00000228050 IGLV1-47 IGLV7-46 ENSG00000232603 IGLV3-19 RSPH14 RAB36 ZNF70 SPECC1L ENSG00000215464 SPECC1L-ADORA2A GUCD1 ENSG00000237601 KIAA1671 GRK3 GRK3-AS1
AL022329.3 ENSG00000231933 RPS3AP55 Z99774.1 ENSG00000275942 ENSG00000276991 Z97353.2 RNU6-1066P AL008638.4 PITPNB TTC28-AS1 ENSG00000277460 MIR3199-1 MIR3199-2 HSCB CHEK2 ZNRF3 ENSG00000235786 ZNRF3-AS1 KREMEN1 RHBDD3 EWSR1 AP1B1 ENSG00000290778 NEFH
AC000035.1 THOC5 NIPSNAP1 NF2 SF3A1 CCDC157 ENSG00000249590 MORC2-AS1 SMTN ENSG00000213888 DRG1 EIF4ENIF1 AL096701.4 PISD DEPDC5 YWHAH ENSG00000230866 FBXO7 LARGE1 LARGE1-AS1 Z82244.1 AL049747.1 ENSG00000288778 APOL2 MYH9
MYH9-DT AL022313.2 TXN2 EIF3D CSF2RB LL22NC01-81G9.3 ENSG00000235237 CARD10 GGA1 PDXP GCAT MICALL1 ENSG00000278948 SOX10 PLA2G6 MAFF CSNK1E DDX17 CBY1 FAM227A JOSD1 GTPBP1 CBX6 LOC124905119 MIEF1
RPS19BP1 GRAP2 ADSL ENSG00000284431 ENSG00000172912 ST13 XPNPEP3 RBX1 EP300 MIR1281 L3MBTL2 RANGAP1 TEF ACO2 PHF5A POLR3H DESI1 XRCC6 SNU13 C22orf46P SREBF2 ENSG00000184068 TCF20 RRP7A RRP7BP
POLDIP3 Z93241.1 RNU12 PACSIN2 BIK TSPO TTLL12 SCUBE1 SULT4A1 SHISAL1 PRR5 PRR5-ARHGAP8 NUP50 NUP50-DT KIAA0930 AL008718.2 SIRAL2 ATXN10 ENSG00000235159 ENSG00000289044 PKDREJ TRMU CERK AL008720.1 BRD1
ZBED4 ALG12 CRELD2 BX539320.1 MIR6821 TRABD TUBGCP6 ENSG00000288871 HDAC10 PPP6R2 NCAPH2 LMF2 SCO2 TYMP CPT1B CHKB CHKB-DT ENSG00000251322 TRNT1 CRBN LRRN1 ITPR1 ITPR1-DT EDEM1 AC026202.2
AC026202.3 LMCD1 SRGAP3-AS2 THUMPD3 AC026191.1 SETD5 THUMPD3-AS1 MTMR14 BRPF1 OGG1 CAMK1 TTLL3 RPUSD3 JAGN1 CRELD1 PRRT3-AS1 FANCD2 BRK1 VHL TATDN2 ENSG00000289763 AC018495.1 LINC02022 IQSEC1 FGD5P1
VN1R21P LINC01267 SLC6A6 CCDC174 NR2C2 FGD5-AS1 MRPS25 RBSN ENSG00000289750 CAPN7 COL6A4P1 SH3BP5 ANKRD28 AC090945.1 AC090948.2 DAZL PLCL2 KCNH8 KAT2B ZNF385D UBE2E2 UBE2E2-DT ENSG00000223791 THRB ENSG00000228791
TOP2B MIR4442 OXSM SLC4A7 ENSG00000271943 ENSG00000272282 CMC1 AZI2 ZCWPW2 ENSG00000283563 TGFBR2 STT3B ENSG00000288926 OSBPL10-AS1 OSBPL10 ZNF860 DYNC1LI1 TRIM71 GLB1 TMPPE CRTAP AC112211.1 SUSD5 UBP1 LINC01811
ARPP21 MIR128-2 TRANK1 MLH1 EPM2AIP1 LRRFIP2 ENSG00000290046 GOLGA4 GOLGA4-AS1 ITGA9 ENSG00000288972 VILL DLEC1 ACVR2B ACVR2B-AS1 EXOG WDR48 SCN11A GORASP1 TTC21A CX3CR1 RPSA EIF1B ENTPD3-AS1 ENSG00000223797
ZNF621 CTNNB1 ULK4 TRAK1 SS18L2 SEC22C ENSG00000289558 NKTR ZBTB47 ENSG00000230084 CCDC13-AS1 CCDC13 SNRK ANO10 TCAIM AC104187.1 ZNF445 ZKSCAN7 ENSG00000186448 ZNF501 TMEM42 MIR564 EXOSC7 ZDHHC3 CLEC3B
TMEM158 LARS2 LIMD1 SACM1L ENSG00000230530 LZTFL1 AC099782.2 CXCR6 ENSG00000288718 LRRC2 FAM240A SETD2 ENSG00000227398 PTPN23 PTPN23-DT ELP6 SMARCC1 DHX30 RPS27P30 CDC25A ZNF589 CCDC51 TREX1 SLC26A6 CELSR3
ENSG00000228350 NCKIPSD ENSG00000285416 DALRD3 NDUFAF3 QRICH1 ENSG00000290315 QARS1 USP19 KLHDC8B IHO1 C3orf62 USP4 TCTA ENSG00000290318 DAG1 ENSG00000235120 APEH IP6K1 MIR5193 RBM5 GNAI2 MIR5787 LINC03143 LSMEM2
IFRD2 HYAL3 NAA80 HYAL1 HYAL2 RASSF1 RASSF1-AS1 ENSG00000235058 CISH MAPKAPK3 DOCK3 MIR4787 RBM15B DCAF1 TEX264 LOC124906237 IQCF3 PARP3 RRP9 ABHD14B ABHD14A-ACY1 ABHD14A ENSG00000272762 ACY1 DUSP7
POC1A TWF2-DT TWF2 PPM1M PHF7 BAP1 NISCH NT5DC2 GNL3 PBRM1 GLT8D1 SPCS1 NEK4 ITIH1 STIMATE STIMATE-MUSTN1 SFMBT1 ENSG00000280417 RFT1 PRKCD TKT DCP1A CACNA2D3-AS1 AC121764.1 CCDC66
ARHGEF3 AC097358.2 ARF4 ENSG00000272146 SLMAP AC137936.1 ENSG00000283511 DNASE1L3 ABHD6 RPP14 HTD2 PXK PDHB KCTD6 AC116036.2 CFAP20DC ENSG00000243295 PTPRG CEP15 PTPRG-AS1 PSMD6 ADAMTS9-AS2 KBTBD8 AC020655.1 SUCLG2
SUCLG2-DT EOGT ENSG00000244513 MITF SHQ1 GXYLT2 PPP4R2 LINC02047 GBE1 AC129807.1 LINC03214 RN7SKP284 LINC00506 CHMP2B CGGBP1 C3orf38 RNU6-712P RNU6-488P NSUN3 DHFR2 EPHA6 LOC124909397 RIOX2 AC026100.1 OR5H4P
CLDND1 CLDND1-AS1 CPOX ST3GAL6 ENSG00000239445 DCBLD2 AC091212.1 LINC00973 ENSG00000184220 TBC1D23 AC129803.1 NIT2 TMEM45A TFG ZBTB11 ZBTB11-AS1 RPL24 ENSG00000244119 NFKBIZ ALCAM ENSG00000242759 DUBR LINC00635 CD47 IFT57
MYH15 CIP2A DZIP3 PHLDB2 SLC9C1 CD200 GTPBP8 AC074044.1 RMP64 SIDT1 QTRT2 CCDC191 ZBTB20 AC092468.1 LSAMP B4GALT4 ARHGAP31 ARHGAP31-AS1 TMEM39A POGLUT1 TIMMDC1 ADPRH ENSG00000272967 GSK3B GSK3B-DT
MIR198 RABL3 GTF2E1 STXBP5L AC072026.2 ARPC1AP1 MIX23 WDR5B ENSG00000242531 WDR5B-DT PARP9 DTX3L PDIA5 AC112503.1 MYLK UMPS ENSG00000288713 ITGB5 HEG1 OSBPL11 ROPN1B SLC41A3 SLC41A3-AS1 ALDH1L1 ALDH1L1-AS2
LOC105374088 AC063919.1 KLF15 TXNRD3 CHCHD6 RCC2P4 PLXNA1 ENSG00000243016 ENSG00000289641 ENSG00000290035 PRR20G TPRA1 MCM2 PODXL2 ENSG00000285600 KBTBD12 SEC61A1 RNU2-37P RUVBL1-AS1 RUVBL1 EEFSEC ENSG00000239405 RPN1 EFCC1 JMJD4P1
ISY1 ISY1-RAB43 ENSG00000288996 CNBP LOC105374101 H1-10 EFCAB12 PLXND1 ENSG00000249846 FAM86HP COL6A5 ASTE1 NEK11 ENSG00000250129 MRPL3 LOC105374114 BCL2L12P1 CPNE4 NPHP3 NPHP3-AS1 NPHP3-ACAD11 BFSP2 CDV3 SRPRB AC080128.2
ENSG00000240006 AMOTL2 KY EPHB1 PPP2R3A MSL2 PCCB STAG1 STAG1-DT SLC35G2 NCK1 NCK1-DT DBR1 ARMC8 MRAS CEP70 ENSG00000174715 PIK3CB MRPS22 PRR23A COPB2 COPB2-DT NMNAT3 AC016933.1 PXYLP1
ENSG00000249540 RASA2 RNF7 ENSG00000285558 ATP1B3 GK5 XRN1 TRPC1 AC072028.1 PCOLCE2 PAQR9 PAQR9-AS1 AC018450.1 SLC9A9 DIPK2A PLSCR4 PLSCR2 PLSCR1 HLTF HLTF-AS1 AC093001.2 AC108751.4 EEF1A1P45 WWTR1 WWTR1-AS1
COMMD2 PFN2 AC117386.2 TSC22D2 SERP1 EIF2A ERICH6 ERICH6-AS1 ENSG00000244265 AC078816.1 MBNL1-AS1 LOC102724289 AC117394.2 ENSG00000289885 LINC02877 DHX36 LOC124906350 MME ENSG00000239443 MISO1 TIPARP LINC00886 LINC02029 ENSG00000289409 AC092944.1
VEPH1 ENSG00000277143 MLF1 MLF1-DT RARRES1 LOC100287290 IQCJ-SCHIP1 IL12A IFT80 SMC4 KPNA4 KRT8P12 PPM1L ENSG00000260572 B3GALNT1 NMD3 SPTSSB ZBBX PDCD10 SERPINI1 GOLIM4 ENSG00000206120 MYNN LRRC34 LRRIQ4
PRKCI EIF5A2 AC061708.1 PLD1 FNDC3B LINC02068 NAP1L5P1 ECT2 ENSG00000237645 AC104640.1 TBL1XR1 ZMAT3 PIK3CA PIK3CA-DT KCNMB3 ZNF639 ENSG00000289574 GNB4 RPL29P34 TTC14 TTC14-DT CCDC39-AS1 CCDC39 DCUN1D1 MCCC1
MCF2L2 KLHL6-AS1 ENSG00000243584 KLHL24 YEATS2 MAP6D1 PARL RPSAP31 ENSG00000283765 ABCC5 HTR3E VWA5B2 ALG3 EEF1AKMT4 EEF1AKMT4-ECE2 CAMK2N2 FAM131A EPHB3 AC107294.1 AC107294.3 C3orf70 TMEM41A TMEM41A-DT TRA2B EIF4A2
SNORD2 AC112907.3 ST6GAL1 RPL39L BCL6 ENSG00000289331 ENSG00000290021 AC108681.1 TPRG1 ENSG00000234076 P3H2 P3H2-AS1 CLDN1 PLAAT1 OPA1 EEF1A1P23 LINC02026 LOC102724877 ENSG00000289385 HES1 LSG1 FAM151AP1 LINC01972 LINC01968 XXYLT1
PPP1R2 AC069213.1 APOD AC124944.3 TFRC PCYT1A DYNLT2B TM4SF19-AS1 ENSG00000272741 TM4SF19 ENSG00000273331 ZDHHC1P1 RNF168 FBXO45 WDR53 ENSG00000232065 NRROS ENSG00000288990 PIGX CEP19 PAK2 SENP5 ENSG00000289446 NCBP2 NCBP2AS2
PIGZ MELTF-AS1 AC128709.1 LRCH3 DRC9 RPL35A LMLN ZNF718 ZNF141 ENSG00000251535 AC079140.6 PIGG ZNF721 ATP5ME MYL5 PCGF3 PCGF3-AS1 SLC26A1 FGFRL1 ENSG00000215367 SPON2 CTBP1-DT MAEA UVSSA SLBP
LETM1 NSD2 NELFA ASPNAT POLN HAUS3 ENSG00000290263 MXD4 ZFYVE28 TNIP2 SH3BP2 ADD1 NOP14 GRK4 LRPAP1 TMEM128 ENSG00000289032 STX18 STX18-AS1 RN7SKP113 STK32B LINC01587 EVC2 WFS1 PPP2R2C
MRFAP1 MRFAP1L1 BLOC1S4 TBC1D14 AC097382.3 GRPEL1 MIR4274 AC104825.1 ACOX3 AC105345.1 FAM86KP LOC105369250 ENSG00000284648 FAM86MP AC105916.1 HS3ST1 ENSG00000287778 ENSG00000250634 CPEB2 CPEB2-DT AC099550.1 FBXL5 BST1 FGFBP2 ZEB2P1
AC104656.1 LDB2 QDPR LAP3 FAM184B NCAPG DCAF16 LCORL ENSG00000279379 PACRGL ADGRA3 ENSG00000289201 DHX15 ENSG00000248444 ANAPC4 SLIRPP2 RBPJ ENSG00000251325 ENSG00000288940 ENSG00000251182 AC116611.1 AC093606.1 ARAP2 ARAP2-AS1 MIR1255B1
